Organism: Homo sapiens
Source: ChEA3 tissue library, lymphatic
Content: genes co-expressed with the factor in samples of this tissue

Co-expressed genes (300):
PTPN23, ATP6V0C, CNOT3, MFSD12, ZNF517, ZNF777, PEX14, TBC1D10B, RANBP10, KCTD5, RFX1, ZNF653, LRRC56, CCDC159, DHX34, PRCC, INO80B, CC2D1A, CLASRP, SCAF1, EVI5L, DNAJA3, CIZ1, FOXP4, CCDC124,
PSD, DNM2, EPN1, CCDC61, LRSAM1, ZNF513, FXR2, SLC25A22, HAGHL, TRAPPC1, FZR1, CCDC154, SUGP1, STX4, ATRIP, LDB1, IFFO1, TUT1, CTD-2369P2.10, LRRC24, NAT9, MAP7D1, ZNF707, ZNF576, DEAF1,
SCYL1, TIMM44, SNX15, MIR1199, RPL28, NAA80, PPP1R3F, UBE2J2, RP11-793H13.10, SH3GL1P3, TGFB1, MED25, ENTREP3, DAZAP1, INO80E, ANKZF1, KMT2B, PPP6R1, XAB2, KRI1, PTOV1, CCDC78, HECTD3, ADAMTSL5, MEN1,
RP11-343C2.11, PHRF1, GPX4, MAP3K10, IFT27, RNF167, TJAP1, WDR83, TLE5, IPO13, PELP1, STRADA, INPP5E, CNNM3, AQP11, BICRA, RNPEPL1, PITPNM1, PCSK4, BEX1, FAM219A, TRIM8, CTU1, NELFB, SHARPIN,
LRRC23, TMCO6, TAB1, RANGAP1, PRDM8, CHERP, MAPRE3, DDRGK1, ZNF76, APBA3, LHPP, POLRMT, CCDC92, MARK4, TNNT2, WIZ, RRBP1, SCNN1D, RNF25, RTEL1-TNFRSF6B, HCN2, ZDHHC7, ATN1, FAAP20, TMEM39B,
ANKRD11, NOC4L, ZNF692, DDX51, TRIM11, ZNF414, B4GALT7, PRKD2, PMM1, UBE2M, GAL3ST1, ZNF446, HPCAL1, SLC25A42, TRAF7, UBALD1, SLC2A4RG, C19orf47, TSNARE1, NFKB2, SYN1, DYRK1B, AUP1, MMP17, SNAPC4,
THOP1, PPAN, BRD4, LMF2, DRC10, CEP164, SREBF2, EFHB, ZNF444, RNF31, ANXA11, ACTR5, TSC2, PLOD3, WBP2, FUBP3, SAFB, WDR4, NOM1, KRABD3, ATP5MF-PTCD1, SGSM3, PDE4A, ZNF696, RPS16,
RANBP3, SPOUT1, HYI, SAFB2, AC002985.3, CAPZB, LEMD2, GRIPAP1, COASY, PRKCSH, ILKAP, VASP, TTYH1, FMNL1, LAMTOR2, MED24, MLST8, MAPK8IP3, PGLS, NTHL1, STIMATE-MUSTN1, NDOR1, FBRS, GNB2, MAP1LC3C,
HSPBP1, THPO, TBC1D9B, MBD1, EIF2D, ASIP, CAPRIN2, MON1A, C3, CIAO3, ACBD4, ZFPL1, FCHO1, FBRSL1, STK32C, MYPOP, GGT5, RABAC1, CD81, NCOR2, NPRL3, ZNF628, SLC35H1, SUPT6H, DOC2A,
GET3, SCRIB, SMYD5, IRF3, LRWD1, SGTA, FGF16, PFN4, ATXN2L, PTPRN, FIZ1, DDX41, RUSF1, SIN3B, HAUS8, DERL3, SH3BP5L, MRPL4, ZNF212, COL28A1, GHDC, ERAL1, TRPC4AP, DHDDS, PABPN1L,
TACO1, C11orf68, DHX37, LOC102724594, TERF2, RAB11FIP3, RNF220, PLCG1, PRSS53, OCEL1, ZNF18, PCYT1B, CIC, TEX264, SF3B2, BOLA3, S100A6, PPP6R2, EPO, RAVER1, ZNF274, ACADVL, SUFU, ZNF282, PNPLA6,
XPNPEP2, ZC3H18, TH, ZDHHC8, TRAV16, CCAR2, STMN2, CTB-50L17.10, RP11-296A16.1, LIX1L, POLM, SYMPK, CACTIN, DOT1L, LMTK3, GSK3A, KLC4, C1orf50, MYL2, MLLT1, TCF25, TMEM219, DBF4B, ARPC5L, DNAJC4

Transcription factor: ZNF213 (zinc finger protein 213)
